ZNF578 (Homo sapiens): relations recorded in curated interaction databases

ZNF578 interacts with CCNDBP1 (IntAct/BioGRID) [PMID 32296183]; CEP70 (IntAct/BioGRID) [PMID 25416956, 32296183]; CIB3 (IntAct/BioGRID) [PMID 32296183]; CUL3 (BioGRID) [PMID 35563538]; GOLGA6L9 (IntAct/BioGRID) [PMID 32296183]; KRTAP10-3 (BioGRID) [PMID 25416956]; KRTAP10-5 (IntAct/BioGRID) [PMID 32296183]; KRTAP10-7 (IntAct/BioGRID) [PMID 25416956, 32296183]; KRTAP10-8 (IntAct/BioGRID) [PMID 25416956, 32296183]; KRTAP10-9 (IntAct/BioGRID) [PMID 25416956]; KRTAP12-3 (IntAct/BioGRID) [PMID 32296183]; KRTAP17-1 (IntAct/BioGRID) [PMID 32296183]; KRTAP2-3 (BioGRID) [PMID 32296183]; KRTAP2-4 (IntAct/BioGRID) [PMID 32296183]; MDFI (IntAct/BioGRID) [PMID 25416956, 32296183]; ZNF526 (IntAct/BioGRID) [PMID 32296183].